absent pterygoid process
Mus musculus, Mouse Genome Informatics, Mammalian Phenotype annotations of single-gene genotypes

absence of the process projecting downward from either side of the sphenoid bone, in vertebrates divided into two plates, an inner and an outer (sometimes called the lateral and medial); the posterior nares pass through the space, called the pterygoid fossa, between the processes

Identifier: MP:0004454
Parent terms: is a abnormal pterygoid process morphology

Genes whose perturbation gives this phenotype (1):
- Tgfb2 (transforming growth factor, beta 2): Tgfb2<tm1Doe>/Tgfb2<tm1Doe> PMID:9217007
